beta-1,3-galactosyltransferase activity (GO:0048531)
Drosophila melanogaster, FlyEnrichr library GO Molecular Function 2018

Set type: genes annotated to a Gene Ontology molecular function

Genes (16):
CG18558, GalT1, CG30036, CG34057, CG30037, CG34056, CG3119, CG34451, tgy, C1GalTA, CG8668, CG2975, CG8708, CG2983, CG8673, CG34452
